Cell type: Lymphoid cells, Spleen
Species: Homo sapiens
Database: ScType database
Tissue: Spleen

Expressed markers (15):
- IL9RP3 (IL9R pseudogene 3)
- FCRL3 (Fc receptor like 3)
- RP11-553L6.2
- RP11-861A13.4
- RP11-61O1.1
- VAV3-AS1 (VAV3 antisense RNA 1)
- KLRC4-KLRK1 (KLRC4-KLRK1 readthrough)
- CTD-2215E18.1
- RP11-693J15.5
- LINC00861 (long independently transcribed non-coding RNA 861)
- IKZF3 (IKAROS family zinc finger 3)
- RP11-38J22.6
- RP5-1028K7.2
- RN7SL337P (RNA, 7SL, cytoplasmic 337, pseudogene)
- ZNF860 (zinc finger protein 860)
